long-chain fatty acid catabolic process
Bos taurus, Gene Ontology annotations

The chemical reactions and pathways resulting in the breakdown of a long-chain fatty acid. A long-chain fatty acid has an aliphatic tail containing 13 to 22 carbons.

Identifier: GO:0042758
Synonyms: long-chain fatty acid breakdown; long-chain fatty acid catabolism; long-chain fatty acid degradation
Parent terms: is a long-chain fatty acid metabolic process; is a fatty acid catabolic process
Aspect: biological process
Evidence codes: IEA electronic annotation

Genes annotated directly (3):
- ACADL (acyl-CoA dehydrogenase long chain): involved in, IEA
- AIG1 (androgen induced 1): involved in, IEA
- GLYATL2 (glycine-N-acyltransferase like 2): involved in, IEA
